Organism: Candida tropicalis MYA-3404
Source: Gene Ontology annotations
Aspect: cellular component
Evidence codes: IEA electronic annotation

Genes annotated directly (1):
- DAD2 (Dad2p): located in, IEA

Further genes annotated to more specific terms (1):
KIP3

GO term: spindle midzone
The area in the center of the spindle where the spindle microtubules from opposite poles overlap.
Identifier: GO:0051233
Synonyms: central spindle; spindle equator
Parent terms: is a cellular anatomical structure; part of spindle
Child terms with annotated genes: mitotic spindle midzone (1)
